# regulation of sodium ion transmembrane transport

Organism: Homo sapiens
Source: Harmonizome dataset GO Biological Process Annotations
Set type: biological process
Association: gene-biological process associations from curated gene annotations
Measurement: association by literature curation

Any process that modulates the frequency, rate or extent of sodium ion transmembrane transport. (Gene Ontology, GO_1902305)

Genes (44):
- ACTN4 (actinin alpha 4)
- ANK3 (ankyrin 3)
- ATP1A2 (ATPase Na+/K+ transporting subunit alpha 2)
- ATP1B1 (ATPase Na+/K+ transporting subunit beta 1)
- ATP1B2 (ATPase Na+/K+ transporting subunit beta 2)
- ATP1B3 (ATPase Na+/K+ transporting subunit beta 3)
- ATP2B4 (ATPase plasma membrane Ca2+ transporting 4)
- BPIFA1 (BPI fold containing family A member 1)
- CAMK2D (calcium/calmodulin dependent protein kinase II delta)
- CAV3 (caveolin 3)
- CHP1 (calcineurin like EF-hand protein 1)
- COMMD1 (copper metabolism domain containing 1)
- DLG1 (discs large MAGUK scaffold protein 1)
- DMD (dystrophin)
- DRD3 (dopamine receptor D3)
- DRD4 (dopamine receptor D4)
- FGF12 (fibroblast growth factor 12)
- FXYD1 (FXYD domain containing ion transport regulator 1)
- FXYD2 (FXYD domain containing ion transport regulator 2)
- FXYD3 (FXYD domain containing ion transport regulator 3)
- FXYD4 (FXYD domain containing ion transport regulator 4)
- FXYD5 (FXYD domain containing ion transport regulator 5)
- FXYD7 (FXYD domain containing ion transport regulator 7)
- GLRX (glutaredoxin)
- GPD1L (glycerol-3-phosphate dehydrogenase 1 like)
- NEDD4L (NEDD4 like E3 ubiquitin protein ligase)
- NHERF1 (NHERF family PDZ scaffold protein 1)
- NOS1 (nitric oxide synthase 1)
- PRKCE (protein kinase C epsilon)
- PTPN3 (protein tyrosine phosphatase non-receptor type 3)
- RANGRF (RAN guanine nucleotide release factor)
- SCN1B (sodium voltage-gated channel beta subunit 1)
- SCN2B (sodium voltage-gated channel beta subunit 2)
- SCN3B (sodium voltage-gated channel beta subunit 3)
- SCN4B (sodium voltage-gated channel beta subunit 4)
- SCN5A (sodium voltage-gated channel alpha subunit 5)
- SLC9A1 (solute carrier family 9 member A1)
- SNTA1 (syntrophin alpha 1)
- STOM (stomatin)
- TESC (tescalcin)
- UTRN (utrophin)
- WNK2 (WNK lysine deficient protein kinase 2)
- WNK3 (WNK lysine deficient protein kinase 3)
- YWHAH (tyrosine 3-monooxygenase/tryptophan 5-monooxygenase activation protein eta)

Link: http://amigo.geneontology.org/amigo/term/GO:1902305
